microRNA set: mir-378
Species: Rattus norvegicus
Database: miEAA, miRBase Family precursor

microRNAs (2):
- rno-mir-3557
- rno-mir-378a
